Organism: Bos taurus
Source: Gene Ontology annotations
Aspect: biological process
Evidence codes: IEA electronic annotation; ISA sequence alignment; ISS sequence or structural similarity

Genes annotated directly (4):
- IL21 (interleukin 21): involved in, IEA
- KCNMA1 (potassium calcium-activated channel subfamily M alpha 1): involved in, ISA PMID:8973172
- PLP1 (proteolipid protein 1): involved in, ISS
- RXRA (retinoid X receptor alpha): involved in, IEA

Further genes annotated to more specific terms (68):
A0A3Q1MGV5, PRKACA, PLEK2, ROPN1L, EDN1, CATSPER4, TDRD1, IQCF1, LRRC7, C3, ZAR1L, SMIM45, TDRD5, EPHA8, BAP1, PLD6, SCARF1, CATSPER3, DLG2, BSP5, CNTN2, ROPN1, CATSPERB, GJA1, SLC26A3,
WASHC5, RAB24, RND1, MYOC, BSP1, CATSPERE, EDNRA, SCLT1, TDRKH, PABPC1L, PCSK4, ANKS1A, BSP3, SIX3, B4GALT6, G6PD, ZMYND12, F1MJB9, MOS, NEMP1, TDRD7, TDRD6, LOC100299268, CABYR, ELSPBP1,
DEFB1, NPPC, TMEM79, CATSPERZ, PGRMC1, ACTL6B, ABHD2, YTHDF2, CFTR, SPTBN4, SLFN14, SRRM4, NRCAM, HEATR3, ADGRB3, EFCAB9, CATSPER2, CATSPERD

GO term: cell maturation
The cellular developmental process, independent of morphogenetic (shape) change, that is required for a specific cell to attain its fully functional state.
Identifier: GO:0048469
Parent terms: is a cellular developmental process; is a anatomical structure maturation; part of cell development
Child terms with annotated genes: oocyte maturation (11); epithelial cell maturation (3); oocyte construction (6); platelet maturation (1); neuron maturation (18); erythrocyte maturation (5); sperm capacitation (25)
